angiogenin-PRI complex
Canis lupus familiaris, Gene Ontology annotations

A stable heterodimer of angiogenin and placental ribonuclease inhibitor; interaction between angiogenin and PRI prevents angiogenin binding to its receptor to stimulate angiogenesis.

Identifier: GO:0032311
Synonyms: angiogenin-placental ribonuclease inhibitor complex
Parent terms: is a extracellular protein-containing complex
Aspect: cellular component
Evidence codes: IEA electronic annotation

Genes annotated directly (1):
- RNH1 (ribonuclease/angiogenin inhibitor 1): part of, IEA
